# PD218002

Organism: Homo sapiens
Source: Probes & Drugs

Targets (13):
- ADRA1A (adrenoceptor alpha 1A): biochemical pActivity 6.46
- ADRA1B (adrenoceptor alpha 1B): biochemical pActivity 6.46
- ADRA1D (adrenoceptor alpha 1D): biochemical pActivity 6.46
- CCR3 (C-C motif chemokine receptor 3): cellular pActivity 5.15
- GRIN1 (glutamate ionotropic receptor NMDA type subunit 1): biochemical pActivity 6.54
- GRIN2A (glutamate ionotropic receptor NMDA type subunit 2A): biochemical pActivity 6.54
- GRIN2B (glutamate ionotropic receptor NMDA type subunit 2B): biochemical pActivity 6.54
- GRIN2C (glutamate ionotropic receptor NMDA type subunit 2C): biochemical pActivity 6.54
- GRIN2D (glutamate ionotropic receptor NMDA type subunit 2D): biochemical pActivity 6.54
- GRIN3A (glutamate ionotropic receptor NMDA type subunit 3A): biochemical pActivity 6.54
- GRIN3B (glutamate ionotropic receptor NMDA type subunit 3B): biochemical pActivity 6.54
- HTR2A (5-hydroxytryptamine receptor 2A): biochemical pActivity 7.66
- HTR2C (5-hydroxytryptamine receptor 2C): biochemical pActivity 5.75
